Therapeutic Target Database, literature-reported target

Drugs by highest clinical status
Preclinical: humanin (agonist)
Investigative: quin-C7 (antagonist); aspirin triggered lipoxin A4 (agonist); quin-C1 (agonist); ATLa2 (agonist); AG-26 (agonist); PMID23788657C1754-31 (antagonist); PMID22607879CR-(-)-5f (agonist); aspirin-triggered resolvin D1 (agonist); fMet-Leu-Phe (agonist); RvD1-ME (agonist); pyrazolone, 1 (agonist); [3H]resolvin D1 (agonist); LXA4 (agonist)

Function: Low affinity receptor for N-formyl-methionyl peptides, which are powerful neutrophils chemotactic factors. Binding of FMLP to the receptor causes activation of neutrophils. This response is mediated via a G-protein that activates a phosphatidylinositol-calcium second messenger system. The activation of LXA4R could result in an anti-inflammatory outcome counteracting the actions of proinflammatory signals such as LTB4 (leukotrieneB4).
Class: GPCR rhodopsin
Synonyms: RFP; Lipoxin A4 receptor; LXA4 receptor; HM63; G-protein-coupled receptor FPR-Like-1; Formyl peptide receptor-like 1; FPRL1; FPR2; FMLP-R-I
Gene: FPR2
Target: FMLP-related receptor I (FPR2)
